# autosomal recessive intellectual developmental disorder 67

Organism: Caenorhabditis elegans
Source: Alliance of Genome Resources disease annotations
Evidence codes: IEA electronic annotation

An autosomal recessive intellectual developmental disorder that has material basis in homozygous mutation or compound heterozygous mutation in the EIF3F gene on chromosome 11p15.

Associated genes (1):
- eif-3.F (Eukaryotic translation initiation factor 3 subunit F): implicated via orthology, IEA based on EIF3F (Hsa)

Identifier: DOID:0081228
Synonyms: EIF3F-RELATED CONDITION; Mental Retardation, Autosomal Recessive 67; MRT67
Parent terms: is a autosomal recessive intellectual developmental disorder
